GO term: detection of light stimulus involved in visual perception
Species: Rattus norvegicus
Database: Gene Ontology annotations
Description: The series of events involved in visual perception in which a light stimulus is received and converted into a molecular signal.
Identifier: GO:0050908
Synonyms: sensory detection of light during visual perception; sensory detection of light stimulus during visual perception; sensory transduction of light during visual perception; sensory transduction of light stimulus during visual perception; visual perception, detection of light stimulus; visual perception, sensory transduction during perception of light
Parent terms: is a detection of light stimulus involved in sensory perception; part of visual perception
Aspect: biological process
Evidence codes: IBA biological aspect of ancestor; IEA electronic annotation; ISO sequence orthology; ISS sequence or structural similarity

Genes annotated directly (6):
- Gnat1 (G protein subunit alpha transducin 1): acts upstream of or within, ISO | involved in, IBA; IEA; ISO
- Gnat2 (G protein subunit alpha transducin 2): acts upstream of or within, ISO | involved in, IEA; ISO
- Gnat3 (G protein subunit alpha transducin 3): involved in, IBA
- Grm6 (glutamate metabotropic receptor 6): involved in, ISS; IEA; ISO
- Reep6 (receptor accessory protein 6): involved in, ISS; ISO
- Rgs9bp (regulator of G protein signaling 9 binding protein): acts upstream of or within, ISO | involved in, IBA

Genes annotated directly: acts upstream of or within, ISO (9):
Best1, Cacnb4, Crb1, Gja10, Prph2, Rbp4, Rom1, Sema5a, Sema5b

Genes annotated directly: involved in, ISO (4):
- Prcd (photoreceptor disc component)
- Cacna2d4 (calcium voltage-gated channel auxiliary subunit alpha2delta 4)
- Rpgrip1 (RPGR interacting protein 1)
- Ccdc66 (coiled-coil domain containing 66)

Genes annotated directly: involved in, IEA; ISO (7):
Tulp1, Gucy2f, Atp8a2, Cngb1, Cacna1f, Cep250, Rpe65
